Organism: Macaca mulatta
Source: Gene Ontology annotations
Aspect: cellular component
Evidence codes: IEA electronic annotation

Genes annotated directly (2):
- CTSK (cathepsin K): located in, IEA
- CTSS (cathepsin S): located in, IEA

GO term: endolysosome lumen
The volume enclosed by the membrane of an endolysosome. An endolysosome is a transient hybrid organelle formed by fusion of a late endosome with a lysosome.
Identifier: GO:0036021
Synonyms: endolysosomal lumen
Parent terms: is a endosome lumen; is a lysosomal lumen; part of endolysosome
